Organism: Homo sapiens
Source: Harmonizome dataset DepMap CRISPR Gene Dependency
Set type: cell line
Association: gene-cell line associations by sensitivity of cell line to gene knockdown
Measurement: relative cell proliferation

Genes (1031):
ICAM1, CALM3, SLC1A6, SAP30, SPACA4, PML, SOX12, PDE3A, HIF1A, NTN5, TBCK, ICAM3, C2CD2L, TMEM160, VPS13A, FKRP, ZGLP1, AEBP2, GRIN2D, GNG8, FUT1, TYK2, RASIP1, AP1S1, EHD2,
TMEM164, SLC8A2, ABHD12, DFFA, PRKD2, FAM47E, PNMA8B, CA11, SEC14L1, EBF3, NPAS1, SNX9, WDR81, PEX7, HACD2, SYNGR4, STK35, NT5DC2, LPCAT4, TMEM184A, DACT3, ANHX, AGFG1, CMTM6, PLA2G4C,
GPR83, MYPOP, PPP5C, TMEM143, CYTH2, BLOC1S1, NARF, CA10, DBP, SMPD2, GFI1, OR2AG2, BTG1, FEM1C, RARA, SERPINB1, PDK3, ZNF541, FUT2, TKTL2, ZSWIM1, LIN7B, SLC19A1, ETV6, PREX1,
RYR3, GMDS, DUSP6, POLL, STX11, STRN4, SNTB2, TNFAIP8, BTN3A1, CRMP1, AP2A1, MTMR9, PANX1, AFTPH, SEC23B, DFFB, RCBTB1, ADAMTS10, TP53, MSC, CDHR4, MICU1, AWAT1, C12orf71, LIME1,
SNAP25, ING1, FAM193A, PSAPL1, ALKBH2, COL25A1, NTF4, SAXO1, GPRIN2, CCN1, CRX, ICAM5, M1AP, PEX12, WDR91, BMAL2, SLC39A9, QTRT1, SULT2A1, AQP5, ANKRD61, PEDS1, TOPORS, CEBPE, ADGRE2,
LPCAT3, TMEM100, LAT2, MUC15, KRTAP10-2, PTPN7, LAPTM4B, RPUSD2, OR5J2, AMACR, TMEM41A, VAT1L, SLC12A5, NICOL1, NPRL2, ICAM4, ZNF783, INAFM1, ACTR3B, CDK5RAP2, NOCT, OR7A5, CEBPA, GAPVD1, RXRA,
NEK1, ARSJ, NAIF1, FADS2, SLC15A4, WASHC2A, GDF2, HGH1, ABHD5, OR7D4, STRADA, NCF4, CARD19, ZNF891, ITPR2, STEAP3, ANKFY1, C7orf33, USP3, TRPM4, FOXL2, LONRF1, SNAP91, SLC35E1, MYLIP,
ZSCAN25, DRC10, LIPT2, MMP2, COL6A3, VXN, AMFR, SACK1E, CCM2, CACNG2, DHX40, CFAP410, OR7C2, TRIM49D1, ZNF610, RAP2B, THUMPD3, SIGLEC9, CNTNAP5, ACSS3, DYNC1LI1, CLTA, VWC2, DGKQ, THUMPD1,
ST6GAL2, FOXL1, INHA, DYNLT2, TNRC6A, MEIS3, TNN, PEX2, VIPR2, CDK13, DENND4A, ARFGAP3, VPS35L, WASHC5, ZFP37, RASD2, RPS6KA2, HVCN1, SPRR4, GARIN6, DPH5, SH3BP4, LMBR1, SLAMF9, MRNIP,
DYNLT1, TMEM254, CEBPD, AP2B1, LRP8, OR2T29, RYR2, TMEM273, SLC5A3, WDR72, C10orf88, CLCN3, RNF167, ST3GAL2, LCMT2, SH3GL1, LRCH1, TMEM208, GIMAP2, FZD2, ZNF382, ZFP1, GDI2, CCDC61, KLHL2,
TYR, SP3, KL, GLTP, PPIAL4G, EEIG2, EMC10, OR8G5, AP1G1, ZNF615, NANOS1, GP2, ARLN, LRRC8E, ANKRD33B, ATF7IP, PHIP, KLHL33, TRPV5, TFF1, KREMEN2, PGLYRP1, CAMKMT, VPS8, TRIP10,
ANKRD26, MGAT2, ROBO2, P3H4, GAP43, OR5C1, GPRC6A, SLC25A39, ARNT, PKNOX1, KRIT1, OR2T35, S1PR4, HERC1, AP1M1, VAMP2, RNF34, CARD11, UGT1A4, ZCCHC3, CYP4F11, EIF4EBP1, C1orf56, PEX5, FRMD8,
WASHC3, PLN, MSH6, TMED5, MTMR4, KRT81, C1QTNF9, MAGEA12, AADAC, NMRAL1, BORCS5, MYDGF, GAS7, ACYP2, ICMT, CCR6, SULT6B1, CCDC22, DEPDC5, CACUL1, KIDINS220, LYL1, PICALM, PLCZ1, SQOR,
GSK3B, PARD6G, FZD1, DPYSL4, PTPRU, AFAP1, CCDC8, MAP1S, MOS, PCLO, MLEC, PHLDA3, AMIGO1, CREBL2, FAM131B, SPN, OPRM1, ST8SIA1, LECT2, RNASET2, PCSK2, LMO2, TTC31, FABP4, METTL24,
ANXA8L1, OR1J4, RNF183, SERINC2, IGFL3, SYDE2, OR6Y1, TDRD5, GUCY1A1, CCDC9, FHL5, BCOR, ADO, SHFL, ZNF425, RAB5C, COMMD3, LRRC4B, PPP1R21, MECR, TBX5, SLC24A5, MORC3, OR5W2, ZNF98,
SIGLEC6, PRKCB, ODAD1, CCNL2, COMMD8, SLC27A5, NT5DC1, ANXA2R, RETN, FAM216B, OR8B3, EIF4EBP2, ARID4A, SSPN, ANO4, GREM2, MRTFA, ZNF471, LILRA2, ELSPBP1, ARL5B, XPR1, ACSL4, OR2J3, AOC3,
BFSP2, CASKIN1, SHISA6, TDG, MZF1, TGFB2, GPR180, CFAP276, ERICH1, SHC4, DNAH5, OR51A4, TCTA, UROS, AGPS, KRT5, GALNT7, SLC35A1, CDO1, CD300LG, VSTM1, RAF1, UBE2K, GNG5, OR1Q1,
IFNA6, ELOVL2, SRSF9, ANKH, GLYAT, FOSL2, EFCAB6, HDAC10, KLHL28, SIDT2, SLCO4A1, OR2M5, ARFGEF1, PDLIM1, GRK2, IRF2BP1, FBLN2, ELFN1, ASB8, SMIM10, WEE2, CSMD2, FGF17, ANO5, IWS1,
VIPAS39, OR52L1, PEX10, SKOR1, SYNGR2, QTRT2, LPCAT1, HOOK2, GALNT14, SCML2, ZMYND10, HM13, TMIGD3, SUSD5, GIN1, TTC14, FOXA3, FEV, CNOT10, MIGA1, EMILIN3, PIAS1, FBXO7, CDA, CTDSPL2,
CHMP4C, NIPAL1, IRF2BP2, FBN3, NCF2, ANKHD1, SNX10, PBX2, TBC1D24, CDK5RAP1, LRRIQ1, UNG, ADGRL1, LHX6, RNH1, EMC8, INHBA, MMP23B, SP1, PUM1, CKAP4, CD6, CELF2, NPBWR1, FGD4,
SLC44A2, LAIR2, CNR2, SSTR1, PLCXD2, ARL15, CCNF, TMCO5A, MYB, EDNRB, TPPP3, UBE2R2, TBC1D9B, YPEL4, ADAMDEC1, TH, RHOF, KCNJ13, HOXC8, PDXP, TBC1D17, RAB21, BCKDHA, SNX12, FBXL3,
MTMR1, EMC6, FBXO31, PRLR, ZC3H6, FBXO2, EDDM3B, AP4B1, MTCL2, SLC7A13, ATP6V0D2, ZNF7, DHRS4, WASHC2C, GOLM2, FNIP2, ANTXRL, CIPC, SLC41A1, FAM111B, SLC2A8, TNFRSF17, NRL, SKI, HOXB6,
MYO3B, WNT7A, SUGP2, OR2S2, LYPD5, NAT16, HIP1, SIL1, STOML1, OLFM1, ACAD11, C6orf52, OR1N1, ZNF705B, IGSF3, STAT5A, XAF1, RPS6KA1, TCEA1, KCNS1, EPC2, CDK2AP2, USF3, CTXN2, RBM34,
MGLL, BRCC3, HBM, HMCN1, OR9G1, ELOVL1, WDR44, CBLN4, VRK3, ZNF132, NECTIN3, CDH16, NCLN, SEMA3F, SERTAD4, SULT2B1, OR8B12, ZNF84, WDFY3, PCYOX1L, SZT2, FABP12, SAMD11, PHF11, IGLL5,
SMPD1, MFNG, STK39, CRYGB, FASTKD1, SLFN12L, TMEM236, COMMD2, STK32A, TRIM34, KIF1C, ZFP36L2, DNAJC16, GRIK5, CHRFAM7A, ERI2, OR2T2, ST7, ERC2, KXD1, ELMOD3, ING2, TDRKH, STK38L, ROPN1,
DNAH1, RNF144B, MGST3, TRIM33, MYL6, DNAJB1, ARHGAP44, HHEX, MPLKIP, DAB1, ABHD11, MANEAL, MTF1, BRAF, TSHZ2, DDX4, PCDHB2, HOXA11, GOT1, STMN1, PGBD2, NYAP1, ODF4, UHRF2, NUCB1,
FURIN, ZNF395, PPCDC, CDX4, ZNF704, GNAO1, TRIM28, SOCS6, TMOD3, RELL2, HTR4, DISC1, TIMP1, NUTM2G, FKBP10, ADH1B, OTOR, KANK1, CBFB, SSX5, USP44, FOXA2, OR56B1, NOVA2, TGFBRAP1,
SRRD, ASPM, ZEB2, TRIM47, CERS2, PTPN20, GPLD1, SRGAP1, TMEM232, RASA4, C5orf63, TRIM67, TUFT1, ZNF454, ISL2, CDHR5, SH3GLB2, TBC1D9, SELENOW, UNC93A, TRIM71, FAR2, KCTD5, SMCO1, DHRS1,
EPB41L3, TENT4B, ID2, TRIM27, HNRNPD, MED23, SIGLEC11, BARX1, CRH, UBA7, ZNF506, PGBD1, KRT25, VN1R4, L3HYPDH, AXDND1, PLCE1, PHYKPL, SLC9A6, ABCB8, UBE2QL1, SLC26A1, DAXX, ECHDC3, SIMC1,
PCGF2, PRR19, TRIP12, TSC1, KCNT2, FLNC, AIMP2, SLC25A43, CLK1, SFN, P2RX3, KRT9, LEPROT, FUOM, KDM5A, SHOC2, ECE1, IP6K2, SLC31A2, AK2, GDF5, MMGT1, CHPF2, TFPT, RABIF,
JKAMP, MEIOC, KLHL3, ADGRL2, YBX2, TBC1D8B, ANGPTL6, LDB1, SEC24C, POTEH, APOBEC3H, LYPD6, HSD3B7, ARMCX3, EPHX2, IFITM2, MAT1A, PPIG, LRRC17, DHCR7, RFX5, SORCS2, FA2H, AMPD1, TRIM44,
HOXC5, VAT1, CPAMD8, ANGPTL4, MYH2, FPR2, KDSR, MC3R, YME1L1, YTHDF2, MYRF, PI4KB, UNCX, ANKRD30B, MTMR6, KCNJ8, DPYS, RAB2B, SPIC, TMEM89, ZDHHC14, GNGT1, STX8, STRIP2, ZNF649,
ANKRD28, GLB1L3, TSPAN5, SFRP4, MARCHF6, JAML, APOBEC3G, BICDL1, DERL1, TMEM203, DND1, PCDHGA1, TET2, NXPE2, FGF12, NEUROD1, ACTL9, IGFL2, MINDY1, BRINP3, RITA1, RUNDC3A, LHX1, FADD, NMNAT1,
FYTTD1, EML6, WHR1, EIF2AK1, QPCT, GALC, SREBF1, LIPT1, IRS2, KCNA7, SAC3D1, C3orf70, ZNF281, HSD17B1, NTN4, DERA, DEFA6, GTSE1, ZNF148, UCP1, CDCP1, CAGE1, RPRD2, ZSWIM4, EMC2,
CACNA1D, XK, NFATC3, MEF2A, PLAC1, METTL5, IFRD2, PLPP6, GSK3A, DDHD1, RCE1, KBTBD11, SH3D19, POU3F1, PSPC1, ADAM7, TNFRSF9, AP1B1, STK32B, A1CF, DGKD, DUSP3, LUC7L2, USP17L13, CFAP52,
GCFC2, RTKN2, TEKT5, DMRTB1, CCNT2, NSFL1C, COPS9, TEDC2, ASB14, RUNDC1, NEMF, ATP2A1, CYB5B, IQCF2, FAM241B, UBTD1, OR5AU1, AK3, CIMIP2A, AKAP12, TBC1D14, GXYLT2, RNF151, HEATR3, PPFIBP2,
GRK3, TRNAU1AP, PRKAA2, HOXB7, AKAP7, HSPA14, DOCK8, ARRB1, ARL5C, TSC2, ADAMTS3, RAB11A, COL16A1, PPP2R2B, RB1, GALNT4, NOS1, GNG3, GPRASP1, S100A5, MAPK1, DNTTIP1, MAFK, PLAAT5, CLSTN1,
ZNF350, SECISBP2L, STRIP1, PLEKHA5, KDM7A, FZD3, TUBA1A, SYN3, CD68, OGFRL1, SAFB2, ZNF10, KLHDC8B, GFOD1, CDH23, LGALS7B, KIF2B, PCOLCE2, EEF1AKMT2, MED16, POU1F1, FLII, HEMK2, NUDT12, PEX13,
CDCA7L, FGF21, NIBAN3, CTXN1, TTPAL, PGM2, ADCK2, SCGB3A1, SV2C, DPP10, RNF103, GLRX3, TCN2, MS4A7, ZNF253, SPANXN1, LYPLA2, MAGEB16, TERT, APAF1, PRKAB1, CENPV, MED15, AARSD1, KLHL42,
MED13L, SPMIP10, OR7A10, FBXL19, C3orf80, TRHDE, KRT33A, PCDH10, ABCB10, STON1, PTK6, OR7G2, BAG6, EDN2, AKR1B1, SLC38A7, CTRL, TMEM238, BTBD6, DEK, CDR2L, COLGALT1, STN1, MGAT5, PI4K2B,
PCDHGB4, ST6GALNAC6, P2RY14, TMIGD1, UBE2J2, FIS1, RBM15, NUDT8, SLCO5A1, LMTK3, DLG2, UNC45A, PPIH, RALYL, CNOT11, ZNF507, KIFBP, ARL6IP6, MARCHF2, FSTL5, GPR143, GRIN3B, HEATR6, EVC2, ZBTB21,
DISP3, ADORA2B, FSCN1, ITSN2, ERBB2, DACT1

Set: NB4
Link: https://depmap.org/portal/cell_line/ACH-000294
